# B.p

Organism: Caenorhabditis elegans
Source: Alliance of Genome Resources curated wild-type expression

cell, posterior daughter of B cell in male

Genes expressed here (5):
- egl-5 (Homeobox protein egl-5): (Nematoda Life Stage, immunohistochemistry) PMID:10049576
- lin-17 (Frizzled-4): (Nematoda Life Stage, in situ reporter) PMID:16631156; (Nematoda Life Stage, in situ reporter) PMID:8804313
- lin-29 (C2H2-type domain-containing protein;Zinc finger transcription factor lin-29): (Nematoda Life Stage, immunohistochemistry) PMID:9986728
- mab-9 (T-box protein 12): (Nematoda Life Stage, in situ reporter) PMID:10716947
- mig-5 (Segment polarity protein dishevelled homolog mig-5): (Nematoda Life Stage, in situ reporter) PMID:16631156

Identifier: WBbt:0006986
Parent terms: is a post-embryonic cell
